PMC3728595-srep02327-s1.pdf-15-ZNF527 ZNF527
Homo sapiens, Enrichr library Rummagene transcription factors

Study: PMC3728595
Set type: gene sets mined from supplementary tables of open-access papers
Resource: https://rummagene.com/

Genes (69):
- ZNF878 (zinc finger protein 878)
- ZNF532 (zinc finger protein 532)
- WHRN (whirlin)
- KCND1 (potassium voltage-gated channel subfamily D member 1)
- MAGED1 (MAGE family member D1)
- FPGT (fucose-1-phosphate guanylyltransferase)
- THEMIS2 (thymocyte selection associated family member 2)
- LSM11 (LSM11, U7 small nuclear RNA associated)
- ATP6V1E2 (ATPase H+ transporting V1 subunit E2)
- LAPTM4A (lysosomal protein transmembrane 4 alpha)
- CHCHD2P9 (coiled-coil-helix-coiled-coil-helix domain containing 2 pseudogene 9)
- ZYX (zyxin)
- ARL8A (ARF like GTPase 8A)
- DZANK1 (double zinc ribbon and ankyrin repeat domains 1)
- STRADB (STE20 related adaptor beta)
- STARD3NL (STARD3 N-terminal like)
- LYZ (lysozyme)
- BNIP3L (BCL2 interacting protein 3 like)
- RALY (RALY heterogeneous nuclear ribonucleoprotein)
- UQCRFS1P1 (ubiquinol-cytochrome c reductase, Rieske iron-sulfur polypeptide 1 pseudogene 1)
- KCNAB1 (potassium voltage-gated channel subfamily A regulatory beta subunit 1)
- SLC39A10 (solute carrier family 39 member 10)
- MZT2A (mitotic spindle organizing protein 2A)
- FAM89B (family with sequence similarity 89 member B)
- UQCRFS1 (ubiquinol-cytochrome c reductase, Rieske iron-sulfur polypeptide 1)
- TMEM230 (transmembrane protein 230)
- PRDM1 (PR/SET domain 1)
- WDR90 (WD repeat domain 90)
- LYRM1 (LYR motif containing 1)
- PEX1 (peroxisomal biogenesis factor 1)
- HGSNAT (heparan-alpha-glucosaminide N-acetyltransferase)
- NCOA2 (nuclear receptor coactivator 2)
- LMAN2 (lectin, mannose binding 2)
- VPS13A (vacuolar protein sorting 13 homolog A)
- MMACHC (metabolism of cobalamin associated C)
- FKBP2 (FKBP prolyl isomerase 2)
- BARD1 (BRCA1 associated RING domain 1)
- PDE1B (phosphodiesterase 1B)
- RNF146 (ring finger protein 146)
- TIGD5 (tigger transposable element derived 5)
- SPIB (Spi-B transcription factor)
- CHCHD2 (coiled-coil-helix-coiled-coil-helix domain containing 2)
- SLC18B1 (solute carrier family 18 member B1)
- FAM120B (family with sequence similarity 120 member B)
- PLOD1 (procollagen-lysine,2-oxoglutarate 5-dioxygenase 1)
- HCCS (holocytochrome c synthase)
- PUM1 (pumilio RNA binding family member 1)
- CD93 (CD93 molecule)
- MTFR2 (mitochondrial fission regulator 2)
- PLXNA3 (plexin A3)
- RXRA (retinoid X receptor alpha)
- CLSTN3 (calsyntenin 3)
- SMG6 (SMG6 nonsense mediated mRNA decay factor)
- SFPQ (splicing factor proline and glutamine rich)
- OSER1 (oxidative stress responsive serine rich 1)
- SAMD4A (sterile alpha motif domain containing 4A)
- PLD3 (phospholipase D family member 3)
- YWHAE (tyrosine 3-monooxygenase/tryptophan 5-monooxygenase activation protein epsilon)
- MZT2B (mitotic spindle organizing protein 2B)
- BNIP1 (BCL2 interacting protein 1)
- PAG1 (phosphoprotein membrane anchor with glycosphingolipid microdomains 1)
- TSEN34 (tRNA splicing endonuclease subunit 34)
- TUBA1A (tubulin alpha 1a)
- PSMB6 (proteasome 20S subunit beta 6)
- UBC (ubiquitin C)
- CKS1B (CDC28 protein kinase regulatory subunit 1B)
- KIFC1 (kinesin family member C1)
- ESF1 (ESF1 nucleolar pre-rRNA processing protein)
- ATG2B (autophagy related 2B)
